Organism: Homo sapiens
Source: Enrichr library GeDiPNet 2023
Set type: genes associated with a disease
Resource: http://gedipnet.bicnirrh.res.in/

Genes (79):
- MED12 (mediator complex subunit 12)
- ABCC6 (ATP binding cassette subfamily C member 6)
- MYPN (myopalladin)
- FBN2 (fibrillin 2)
- TAB2 (TGF-beta activated kinase 1 (MAP3K7) binding protein 2)
- MAP3K7 (mitogen-activated protein kinase kinase kinase 7)
- SELENON (selenoprotein N)
- LTBP3 (latent transforming growth factor beta binding protein 3)
- RPL5 (ribosomal protein L5)
- PLOD1 (procollagen-lysine,2-oxoglutarate 5-dioxygenase 1)
- ANK1 (ankyrin 1)
- GTF2IRD1 (GTF2I repeat domain containing 1)
- FIBP (FGF1 intracellular binding protein)
- SLC6A2 (solute carrier family 6 member 2)
- COX7B (cytochrome c oxidase subunit 7B)
- MYH7 (myosin heavy chain 7)
- DCHS1 (dachsous cadherin-related 1)
- SACS (sacsin molecular chaperone)
- FLNA (filamin A)
- TGFB2 (transforming growth factor beta 2)
- HCCS (holocytochrome c synthase)
- FMR1 (fragile X messenger ribonucleoprotein 1)
- LIMK1 (LIM domain kinase 1)
- ZNF469 (zinc finger protein 469)
- RPS6KA3 (ribosomal protein S6 kinase A3)
- ATP6V1E1 (ATPase H+ transporting V1 subunit E1)
- ELN (elastin)
- B3GAT3 (beta-1,3-glucuronyltransferase 3)
- TRPS1 (transcriptional repressor GATA binding 1)
- RFC2 (replication factor C subunit 2)
- PRDM5 (PR/SET domain 5)
- AEBP1 (AE binding protein 1)
- CLIC2 (CLIC family member 2)
- CBS (cystathionine beta-synthase)
- TPM2 (tropomyosin 2)
- LMNA (lamin A/C)
- LMCD1-AS1 (LMCD1 antisense RNA 1)
- COL5A1 (collagen type V alpha 1 chain)
- VPS13B (vacuolar protein sorting 13 homolog B)
- SKI (SKI proto-oncogene)
- BRAF (B-Raf proto-oncogene, serine/threonine kinase)
- TPM3 (tropomyosin 3)
- SMAD3 (SMAD family member 3)
- KRAS (KRas proto-oncogene, GTPase)
- NDUFB11 (NADH:ubiquinone oxidoreductase subunit B11)
- GTF2I (general transcription factor IIi)
- TGFBR1 (transforming growth factor beta receptor 1)
- HRAS (HRas proto-oncogene, GTPase)
- TNXB (tenascin XB)
- DSE (dermatan sulfate epimerase)
- RYR1 (ryanodine receptor 1)
- RAF1 (Raf-1 proto-oncogene, serine/threonine kinase)
- TTN (titin)
- XYLT1 (xylosyltransferase 1)
- BAZ1B (bromodomain adjacent to zinc finger domain 1B)
- FBN1 (fibrillin 1)
- XYLT2 (xylosyltransferase 2)
- GLIS1 (GLIS family zinc finger 1)
- COL1A1 (collagen type I alpha 1 chain)
- VWF (von Willebrand factor)
- LMCD1 (LIM and cysteine rich domains 1)
- PACS1 (phosphofurin acidic cluster sorting protein 1)
- CHST3 (carbohydrate sulfotransferase 3)
- COL5A2 (collagen type V alpha 2 chain)
- PTPN11 (protein tyrosine phosphatase non-receptor type 11)
- COL2A1 (collagen type II alpha 1 chain)
- COL3A1 (collagen type III alpha 1 chain)
- COL1A2 (collagen type I alpha 2 chain)
- SMG6 (SMG6 nonsense mediated mRNA decay factor)
- TBL2 (transducin beta like 2)
- PLD1 (phospholipase D1)
- ENPP1 (ectonucleotide pyrophosphatase/phosphodiesterase 1)
- MMP2 (matrix metallopeptidase 2)
- CLIP2 (CAP-Gly domain containing linker protein 2)
- MMP14 (matrix metallopeptidase 14)
- SH3PXD2B (SH3 and PX domains 2B)
- POLG (DNA polymerase gamma, catalytic subunit)
- PCGF2 (polycomb group ring finger 2)
- BCOR (BCL6 corepressor)

Gene set: Mitral Valve Prolapse
